Organism: Saccharomyces cerevisiae S288C
Source: Saccharomyces Genome Database phenotype annotations

Genes whose perturbation gives this phenotype (51):
- CLA4 (serine/threonine protein kinase CLA4): null, classical genetics, increased in the EC50 for alpha factor; ~50% reduction in agonist potency PMID:16467474; null, systematic mutation set, increased in the EC50 for alpha factor, an indicator of decreased agonist potency PMID:16467474
- ITR1 (myo-inositol transporter ITR1): null, systematic mutation set, >50% reduction in maximum responsiveness to pheromone PMID:16467474
- YCR006C (uncharacterized protein): null, systematic mutation set, >50% reduction in maximum responsiveness to pheromone PMID:16467474
- RAM1 (protein farnesyltransferase): null, systematic mutation set, >50% reduction in maximum responsiveness to pheromone PMID:16467474
- YNL140C (uncharacterized protein): null, systematic mutation set, >50% reduction in maximum responsiveness to pheromone PMID:16467474
- ROX1 (Rox1p): null, classical genetics PMID:23435728
- SPO19 (Spo19p): null, systematic mutation set, >50% reduction in maximum responsiveness to pheromone PMID:16467474
- SPP1 (Spp1p): null, systematic mutation set, >50% reduction in maximum responsiveness to pheromone PMID:16467474
- HAL5 (protein kinase HAL5): null, systematic mutation set, >50% reduction in maximum responsiveness to pheromone PMID:16467474
- UBC8 (E2 ubiquitin-conjugating protein UBC8): null, systematic mutation set, >50% reduction in maximum responsiveness to pheromone PMID:16467474
- MAL33 (transcription factor MAL33): null, systematic mutation set, >50% reduction in maximum responsiveness to pheromone PMID:16467474
- RSM7 (mitochondrial 37S ribosomal protein uS7m RSM7): null, systematic mutation set, >50% reduction in maximum responsiveness to pheromone PMID:16467474
- STE3 (Ste3p): reduction of function, classical genetics PMID:27150158
- SIN3 (transcriptional regulator SIN3): null, systematic mutation set, >50% reduction in maximum responsiveness to pheromone PMID:16467474
- RAX1 (Rax1p): null, classical genetics, significant reduction in maximum responsiveness PMID:16467474; overexpression, classical genetics, diminished pheromone potency and efficiency PMID:16467474
- MAY24 (May24p): null, systematic mutation set, >50% reduction in maximum responsiveness to pheromone PMID:16467474
- BUD7 (exomer complex subunit): null, systematic mutation set, >50% reduction in maximum responsiveness to pheromone PMID:16467474
- KAR4 (Kar4p): null, classical genetics, severe mating defect compared to wt using a time-limited plate mating assay PMID:37603553; reduction of function, classical genetics, severe mating defect compared to wt using a time-limited plate mating assay PMID:37603553
- GET3 (guanine nucleotide exchange factor GET3): null, classical genetics, 50% decrease in pheromone-incuded transcription PMID:18261907; null, classical genetics, phosphorylation of Fus3p and Kss1p measured PMID:18261907
- SST2 (GTPase-activating protein SST2): overexpression, classical genetics, diminished pheromone potency and efficiency PMID:16467474
- MSN5 (karyopherin MSN5): null, systematic mutation set, >50% reduction in maximum responsiveness to pheromone PMID:16467474
- SNF1 (AMP-activated serine/threonine-protein kinase catalytic subunit SNF1): null, systematic mutation set, >50% reduction in maximum responsiveness to pheromone PMID:16467474
- SAG1 (Sag1p): unspecified, heterozygous diploid, agglutinates less than wild type in response to 'a' mating pheromone; strain is homozygous MATalpha PMID:3327603
- RPL34A (60S ribosomal protein eL34 RPL34A): null, systematic mutation set, >50% reduction in maximum responsiveness to pheromone PMID:16467474
- PEX4 (E2 ubiquitin-protein ligase peroxin 4): null, systematic mutation set, >50% reduction in maximum responsiveness to pheromone PMID:16467474
- OPI7 (Dubious open reading frame; unlikely to encode a functional protein, based on available experimental and comparative sequence data; partially overlaps verified gene VID21/YDR359C): null, systematic mutation set, >50% reduction in maximum responsiveness to pheromone PMID:16467474
- LDB7 (Ldb7p): null, systematic mutation set, >50% reduction in maximum responsiveness to pheromone PMID:16467474
- TGS1 (RNA methyltransferase): null, systematic mutation set, >50% reduction in maximum responsiveness to pheromone PMID:16467474
- STE24 (zinc metalloprotease): null, systematic mutation set, >50% reduction in maximum responsiveness to pheromone PMID:16467474; null, classical genetics PMID:16963638
- SNX4 (Snx4p): null, systematic mutation set, >50% reduction in maximum responsiveness to pheromone PMID:16467474
- STE50 (Ste50p): reduction of function, classical genetics, α-factor (2μM), severe defect; ~14% of the wt response to α-factor based on reduced transcriptional activation of FU PMID:30650049; reduction of function, classical genetics, α-factor (2μM), severely defective in pheromone signaling based on reduced transcriptional activation of FUS1 PMID:36538537
- MATALPHA1 (transcriptional co-activator mating type protein alpha): conditional, classical genetics, permissive temperature (25°C) PMID:24173553
- RMD9 (Rmd9p): null, systematic mutation set, >50% reduction in maximum responsiveness to pheromone PMID:16467474
- YER084W (uncharacterized protein): null, systematic mutation set, >50% reduction in maximum responsiveness to pheromone PMID:16467474
- YDL050C: null, systematic mutation set, >50% reduction in maximum responsiveness to pheromone PMID:16467474
- RCE1 (CAAX prenyl protease): null, systematic mutation set, >50% reduction in maximum responsiveness to pheromone PMID:16467474; null, classical genetics PMID:16963638
- AXL1 (Axl1p): null, classical genetics PMID:16963638
- SLC1 (1-acylglycerol-3-phosphate O-acyltransferase SLC1): null, systematic mutation set, >50% reduction in maximum responsiveness to pheromone PMID:16467474
- STE2 (alpha-factor pheromone receptor STE2): reduction of function, classical genetics PMID:27150158
- PHO5 (acid phosphatase PHO5): null, systematic mutation set, >50% reduction in maximum responsiveness to pheromone PMID:16467474
- GET4 (protein GET4): null, systematic mutation set, >50% reduction in maximum responsiveness to pheromone PMID:16467474
- YJR087W: null, systematic mutation set, >50% reduction in maximum responsiveness to pheromone PMID:16467474
- DEG1 (pseudouridine synthase DEG1): null, systematic mutation set, >50% reduction in maximum responsiveness to pheromone PMID:16467474
- STP2 (Stp2p): null, systematic mutation set, >50% reduction in maximum responsiveness to pheromone PMID:16467474
- SLT2 (mitogen-activated serine/threonine-protein kinase SLT2): null, systematic mutation set, >50% reduction in maximum responsiveness to pheromone PMID:16467474
- RGS2 (GTPase-activating protein RGS2): overexpression, classical genetics, diminished pheromone potency and efficiency PMID:16467474
- RIM1 (Rim1p): null, systematic mutation set, >50% reduction in maximum responsiveness to pheromone PMID:16467474
- CDC33 (translation initiation factor eIF4E): conditional, classical genetics, elevated temperature (34°C) PMID:400872
- SDS3 (Sds3p): null, systematic mutation set, >50% reduction in maximum responsiveness to pheromone PMID:16467474
- DHH1 (DExD/H-box ATP-dependent RNA helicase DHH1): null, classical genetics, severe defect PMID:18182159
- ISU2 (putative iron-binding protein ISU2): null, systematic mutation set, >50% reduction in maximum responsiveness to pheromone PMID:16467474

Phenotype: mating response: decreased
The interaction between organisms leading to mating.
